Organism: Macaca mulatta
Source: Gene Ontology annotations
Aspect: molecular function
Evidence codes: IBA biological aspect of ancestor; IEA electronic annotation

Genes annotated directly (1):
- HAAO: enables, IEA; IBA

GO term: 3-hydroxyanthranilate 3,4-dioxygenase activity
Catalysis of the reaction: 3-hydroxyanthranilate + O2 = cis,cis-2-amino-3-(3-oxoprop-1-enyl)but-2-enedioate + H+.
Identifier: GO:0000334
Parent terms: is a oxidoreductase activity, acting on single donors with incorporation of molecular oxygen, incorporation of two atoms of oxygen
